# glutathione transmembrane transport

Organism: Homo sapiens
Source: Gene Ontology annotations
Aspect: biological process
Evidence codes: IBA biological aspect of ancestor; IDA direct assay; IEA electronic annotation

A process in which glutathione is transported across a membrane.

Genes annotated directly (6):
- SLC25A40 (solute carrier family 25 member 40): involved in, IEA
- SLC13A3 (solute carrier family 13 member 3): involved in, IDA (has target start location external side of plasma membrane; has target end location cytoplasmic side of plasma membrane) PMID:24247155
- ABCC4 (ATP binding cassette subfamily C member 4 (PEL blood group)): involved in, IEA
- GJA1 (gap junction protein alpha 1): involved in, IEA
- ABCC5 (ATP binding cassette subfamily C member 5): involved in, IDA (occurs in basal plasma membrane; occurs in epithelial cell; has input S-(2,4-dinitrophenyl)glutathione; part of xenobiotic transport) PMID:10840050
- ABCC1 (ATP binding cassette subfamily C member 1 (ABCC1 blood group)): involved in, IBA

Further genes annotated to more specific terms (1):
- SLC25A39 (solute carrier family 25 member 39)

Identifier: GO:0034775
Synonyms: glutathione membrane transport; transmembrane glutathione transport
Parent terms: is a glutathione transport; is a tripeptide transmembrane transport
Child terms with annotated genes: glutathione import into mitochondrion (1)
